chrX 74218377 74218618
Homo sapiens, miEAA, miRBase Cluster precursor

microRNAs (3):
- hsa-mir-374b
- hsa-mir-374c
- hsa-mir-421
